Structure: left lung rudiment lobar bronchus
Species: Mus musculus
Database: Alliance of Genome Resources curated wild-type expression
Identifier: EMAPA:17388
Parent terms: is a lobar bronchus; part of left lung rudiment
Child terms with annotated genes: left lung rudiment lobar bronchus mesenchyme (2); left lung rudiment lobar bronchus epithelium (3)
Aspect: anatomical structure

Genes expressed here (1):
- Bcor (BCL6 interacting corepressor): (TS19, RNA in situ) PMID:17344103

Further genes annotated to more specific terms (5):
Adamts15, Col18a1, Fgf10, Foxf1, Trim37
